Gene list: GOBP_NUCLEOSIDE_MONOPHOSPHATE_CATABOLIC_PROCESS
Species: Mus musculus
Database: MSigDB 2026.2.Mm, GO biological process
Description: nucleoside monophosphate catabolic process
Exact source: GO:0009125

Members (26):
Ada, Nt5c1a, Nt5m, Upp2, Hprt1, Nt5c2, Dpyd, Dpys, Dnph1, Upp1, Xdh, Urad, Hddc2, Ampd3, Nt5c3, Urah, Nt5c, Tymp, Nt5c1b, Pnp, Cda, Gda, Nt5e, Uox, Gmpr2,
Upb1
